Organism: Homo sapiens
Source: Harmonizome dataset GeneRIF Biological Term Annotations
Set type: biological term
Association: gene-biological term associations from literature-supported statements describing functions of genes
Measurement: association by literature curation

Genes (319):
AGTR1 ITIH2 PECAM1 NOS1 SLC30A3 CD99 TERT BSG NPPC MMP9 TNFSF13 PDCD1LG2 PRF1 PRKCB IL17A IFNL3 MDK IL6 GZMB LGALS1 S100A12 LST1 CD247 STAT5A BAX
TLR4 LTF KCNE4 ITGB1 SLC6A4 NOS2 BRCA1 CD9 NPR2 GZMA IL21R FOXP3 NRG1 SOCS1 GLG1 HSD11B1 IL5 CD40 H2AX TLR2 NPL NRTN TNF CD151 CDC42
GAS6 PPARG C1GALT1C1 THY1 HLA-E SNCA DPYD JAML NEWENTRY AGER MIR150 TMSB4X ARRB1 TLR3 PTAFR HAVCR2 ACKR3 RNF130 RETN VASH2 CLEC4A CCL23 NOS3 RALGDS ACKR1
ALCAM PLAUR USP9Y STAT2 IL12RB2 PARP1 AADAT SLC11A1 FCGR2C GABRA1 SLCO1B3 PTGER4 GCNT1 HSPA1A IL33 SLC30A1 IL24 SIRT1 VASP CHRNA7 NR3C2 KCNJ11 IDO1 ADGRE5 ITGA2B
CD274 CCL4 GHSR NFE2L2 PTX3 IL13 ERBB3 VASH1 PTPN11 ADRA2B SLC19A3 TRPV3 IL1A PTGER2 JAK1 IL2 DOCK4 JAM3 SAMHD1 SOD2 SLC6A3 VCAM1 SERPINB9 TNFSF10 JAK2
SCG2 CCL5 NFKB1 DRD2 CXCL8 PTGS2 SELE RARA CCR6 VWF MGMT ERBB2 ITGAV PGRMC1 CCL2 KRAS CTLA4 FADD ITGAE GABRB3 PER1 TLR9 FOS C5AR1 SERPINC1
MIR154 IL36RN HVCN1 TNFRSF14 CXCR4 ALOX5 IL3 SMG1 GRK2 BCL2 FFAR2 RTN4 TNFSF13B TRPV2 ICAM3 MAPK14 CCL21 PTPN6 CNR2 FCN1 ICAM4 ITGAM SYK ATM P2RX7
CCR7 ST3GAL4 ITGA4 IL1B OPRL1 CFH CYSLTR2 SDC4 SOD1 IFNA1 ACADM TNFRSF1B PXN TSHB TTYH2 ITGB2 IL18 CCR2 GBP2 TRPV1 SOCS3 TGFB1 NCF1 ABCA1 LCN2
PLG BCL2L1 TLR8 VEGFA RUNX1 G6PD RELB ICAM1 CCL19 CD55 ITGB3 MIR376B CSF2 BMAL1 CX3CL1 FASLG SERPINA1 SLC30A2 CXCR2 CD44 TNFRSF10D LEP PPP1R18 F3 FGFR1
IL1RN TGFBR2 TRA HSPA5 SELL ART4 PER2 TRPV4 MPO HMOX1 SLC44A2 NLRP3 AGT HLA-G NFAT5 PLCG2 CCR5 HIF1A HSPB1 RHOA CLOCK TACR1 CYSLTR1 KDR SELPLG
APP FBN1 LAMP2 MYH10 DDC IL4 TLR7 HMGN2 ZBTB16 ARSB LRRK2 LGALS3 IFNG LTB4R CXCR1 FAS ACE IL15RA NEIL1 LTBR ADH1B GLO1 PER3 XPO1 TAC1
TNFRSF1A CTSW CXCR6 SIRPB1 CR1 FHIT CYBB PPP1R1B CX3CR1 PTGDR2 ALDH2 MICB IL10 GDNF SRC LDLR ZFP36 CXCL16 SMN2 TAAR1 MIF TGM2 CD40LG ITGB7 SELP
COMT OPA1 PDLIM5 HSP90AA1 MIR431 CFLAR ITGAL SLC30A9 ELANE IFNA2 FKBP5 WDR26 SLC16A4 CHRNE LGALS8 ZNF423 ENTPD1 GHRL PLCB2

Gene set: leukocytes
